GO term: protein phosphatase type 1 complex
Species: Schizosaccharomyces pombe
Database: Gene Ontology annotations
Description: A protein complex that possesses magnesium-dependent protein serine/threonine phosphatase (AMD phosphatase) activity, and consists of a catalytic subunit and one or more regulatory subunits that dictates the phosphatase's substrate specificity, function, and activity.
Identifier: GO:0000164
Parent terms: is a protein serine/threonine phosphatase complex; part of cytoplasm
Child terms with annotated genes: PTW/PP1 phosphatase complex (3)
Aspect: cellular component
Evidence codes: IPI physical interaction; ISO sequence orthology

Genes annotated directly (3):
- dis2 (type 1 serine/threonine-protein phosphatase catalytic subunit Dis2): part of, IPI with tea4 PMID:24554432
- reg1 (protein phosphatase regulatory subunit Reg1): part of, ISO
- sds21 (serine/threonine protein phosphatase PP1 catalytic subunit Sds21): part of, IPI with tea4 PMID:24554432

Further genes annotated to more specific terms (1):
sds22
